Organism: Saccharomyces cerevisiae
Source: YeastEnrichr library GO Cellular Component 2018
Set type: genes annotated to a Gene Ontology cellular component

Genes (1598):
AAH1, AAP1, ABD1, ABF1, ABF2, ACA1, ACB1, ACE2, ACL1, ACL4, ACM1, ACS2, ADA2, ADD66, ADE1, ADE3, ADE8, ADF1, ADH5, ADI1, ADO1, ADR1, AEP3, AFI1, AFT1,
AFT2, AHC2, AIF1, AIM20, AIM7, AIP1, AKL1, ALB1, ALF1, ALG13, ALK1, ALK2, ALT2, AME1, AMN1, AOS1, APA1, APA2, APC1, APC11, APC4, APC5, APD1, APE2, APJ1,
APM2, APN1, APN2, APS2, APT1, ARB1, ARG80, ARG81, ARG82, ARI1, ARK1, ARN1, ARO3, ARO4, ARO7, ARO80, ARO9, ARP4, ARP5, ARP7, ARP8, ARP9, ARR1, ARR2, ARX1,
ASC1, ASF1, ASF2, ASG1, ASH1, ASR1, ATC1, ATG16, ATG17, ATG29, ATG5, AVO2, AZF1, BAS1, BAT2, BCD1, BCK2, BCL1, BCP1, BCY1, BDF2, BDH2, BEM4, BER1, BIR1,
BLM10, BMH1, BMH2, BMS1, BMT5, BNA5, BNA6, BOL2, BOP3, BPL1, BRN1, BRR2, BTN2, BUB1, BUD13, BUD14, BUD17, BUD20, BUD22, BUD23, BUD27, BUD31, BUD32, BUR2, BUR6,
BYE1, CAB1, CAB2, CAB4, CAC2, CAD1, CAJ1, CAK1, CAM1, CAR1, CAR2, CAT8, CBF1, CBF2, CBK1, CBR1, CCA1, CCL1, CCS1, CDC14, CDC16, CDC20, CDC24, CDC25, CDC26,
CDC28, CDC31, CDC33, CDC34, CDC36, CDC39, CDC4, CDC45, CDC48, CDC5, CDC55, CDC6, CDC7, CDC73, CDC8, CDC9, CDD1, CDH1, CEG1, CFF1, CFT1, CGR1, CHA4, CHK1, CHL1,
CHZ1, CIA1, CIA2, CIK1, CIN5, CIN8, CIP1, CKS1, CLA4, CLB1, CLB2, CLB3, CLB4, CLB5, CLB6, CLN1, CLN2, CLN3, CLP1, CMC2, CMD1, CMG1, CMR1, CMS1, CNN1,
COA4, COA6, COS4, CPR1, CPR3, CRF1, CRM1, CRP1, CRZ1, CSE2, CSE4, CSL4, CSM2, CSM3, CSR2, CST6, CTF19, CTF4, CTH1, CTI6, CTK1, CTK2, CTL1, CTR1, CTR86,
CTR9, CUB1, CUL3, CUP2, CUP9, CUR1, CUZ1, CWC24, CYB2, CYC8, CYK3, CYS3, DAL80, DAL81, DAL82, DAS2, DAT1, DBF4, DBP2, DBP5, DBR1, DCP1, DCP2, DCS1, DCS2,
DDC1, DDP1, DED1, DEF1, DEG1, DET1, DIA2, DIF1, DIG1, DIG2, DIS3, DLS1, DMC1, DNA2, DOA1, DOG2, DOT1, DOT5, DOT6, DPB11, DPB2, DPS1, DRN1, DSE3, DSK2,
DSL1, DST1, DUG2, DUN1, DUS1, DUS3, DUT1, EAF5, EAF6, EAF7, ECM1, ECM11, ECM15, ECM2, ECM22, ECM29, ECM5, ECO1, ECT1, EDC1, EDC2, EDC3, ELA1, ELF1, ELG1,
ELM1, ELP2, ELP3, EMC2, EMG1, EMW1, ENP1, ENV11, ERB1, ERG10, ERG12, ERG13, ERG8, ERT1, ESA1, ESC2, ESC8, ESF1, ESL2, ESP1, ESS1, EST1, EST2, EST3, ETT1,
EUC1, EXO1, EXO5, FAF1, FAP1, FAP7, FAR1, FCF2, FCP1, FCY1, FDO1, FHL1, FIN1, FKH1, FKH2, FLR1, FOL2, FPK1, FPR1, FPR2, FPR4, FPT1, FPY1, FRK1, FRM2,
FSH1, FSH2, FSH3, FUN19, FUN30, FUS2, FUS3, FYV10, FYV6, FYV7, FYV8, FZF1, GAL3, GAL4, GAL80, GAL83, GAT1, GAT2, GAT3, GAT4, GBP2, GCD10, GCD14, GCG1, GCN4,
GCN5, GCR2, GCY1, GDH1, GDH3, GDS1, GIC1, GID7, GID8, GIN4, GIS1, GIS3, GLC7, GLC8, GLN1, GLN3, GLO1, GLR1, GNA1, GOR1, GPD1, GPP1, GPP2, GPX2, GRE2,
GRE3, GRR1, GRX1, GRX2, GRX3, GRX4, GSM1, GSP1, GSP2, GSY2, GTR1, GTR2, GTS1, GUF1, GUK1, GZF3, HAA1, HAC1, HAL5, HAL9, HAM1, HAP1, HAP2, HAP5, HAT1,
HAT2, HBN1, HCH1, HCM1, HDA2, HDA3, HEM12, HEM2, HEM3, HFM1, HGH1, HHO1, HHT1, HIF1, HIR1, HIR2, HIR3, HIS6, HIT1, HMF1, HMI1, HMLALPHA1, HMLALPHA2, HMO1, HMRA1,
HMS2, HMT1, HNT1, HNT2, HNT3, HO, HOG1, HOM2, HOM6, HOP1, HOS2, HOS3, HOT1, HPA3, HPC2, HPM1, HPT1, HRB1, HRK1, HRP1, HRQ1, HRR25, HRT1, HSF1, HSH49,
HSL1, HSL7, HSM3, HSP104, HSP12, HSP26, HST2, HST3, HST4, HTZ1, HUB1, HUL5, HXK2, IAT4, IBD2, ICP55, IDI1, IDS2, IES1, IES2, IES3, IES4, IES5, IES6, IFH1,
IFM1, IGO1, IGO2, IKI1, IKI3, IME1, IME2, IME4, IML2, INM1, INO2, INO4, IPA1, IPI1, IPI3, IPK1, IPL1, IPP1, IRC20, IRC4, IRC5, IRE1, IRR1, ISW1, ISW2,
ITC1, IWR1, IZH4, JHD2, JIP5, JJJ2, JJJ3, KAE1, KAP114, KAP120, KAP123, KAR2, KAR3, KAR4, KAR9, KCC4, KDX1, KIN1, KIN2, KIN28, KIN4, KIN82, KIP1, KIP3, KKQ8,
KNS1, KRE29, KSP1, KSS1, KTI11, KTI12, KTR3, LAP2, LAS1, LCB5, LCD1, LCL3, LEO1, LEU3, LGE1, LHP1, LIA1, LIF1, LIN1, LOC1, LOG1, LOT5, LOT6, LRP1, LRS4,
LSB1, LSM1, LSM12, LSM2, LSM3, LSM4, LSM7, LSM8, LSO1, LSO2, LTO1, LTP1, LTV1, LUC7, LYS14, LYS20, LYS21, MAC1, MAD1, MAF1, MAG1, MAK21, MAL13, MAL33, MAP2,
MATALPHA1, MATALPHA2, MBF1, MBP1, MCA1, MCD1, MCM1, MCM10, MCM2, MCM3, MCM4, MCM5, MCM6, MCM7, MDG1, MDM12, MDM30, MDM31, MDM35, MDY2, MEC1, MED2, MEI5, MEK1, MER1,
MET1, MET28, MET30, MET31, MET32, MET4, MEX67, MFG1, MGA1, MGA2, MGS1, MGT1, MHO1, MHR1, MIG1, MIG2, MIH1, MIP6, MIT1, MIX14, MIX17, MIY3, MLG1, MLH1, MLH2,
MLH3, MMS2, MMS21, MMS22, MMS4, MND1, MND2, MOB2, MOD5, MOG1, MOT1, MOT3, MPE1, MPH1, MPP10, MPP6, MRC1, MRE11, MRI1, MRN1, MRPL3, MRS6, MRT4, MRX14, MRX16,
MSA1, MSA2, MSG5, MSH2, MSH3, MSH5, MSH6, MSI1, MSL5, MSN1, MSN2, MSN4, MSN5, MSO1, MSS11, MSS4, MTE1, MTG1, MTQ2, MTR10, MTR4, MUS81, MVP1, MXR1, MYG1,
NAB2, NAB3, NAF1, NAM8, NAS2, NAS6, NAT4, NBP2, NBP35, NCB2, NCE103, NCL1, NDD1, NDL1, NEJ1, NFI1, NFS1, NGR1, NHP10, NHP6A, NHP6B, NIP7, NIS1, NMA1, NMA111,
NMA2, NMD3, NMD4, NMD5, NNK1, NOB1, NOC2, NOC3, NOC4, NOG2, NOP13, NOP15, NOP16, NOP19, NOP2, NOP4, NOP53, NOP56, NOP7, NOP9, NPL3, NPL4, NPL6, NPR1, NPT1,
NQM1, NRD1, NRG1, NRG2, NRM1, NSA1, NSA2, NSE1, NSE3, NSE4, NSE5, NSG1, NSR1, NTG1, NTG2, NTO1, NTR2, NUC1, NUG1, NUP133, NUP159, NUP192, NUP2, NUP42, NUP60,
NUP82, NUT1, NUT2, OAF1, OAF3, OGG1, OPI1, OPI10, ORA1, ORC1, OTU1, OYE2, PAB1, PAC1, PAF1, PAH1, PAI3, PAL2, PAN1, PAN6, PAP1, PAP2, PAT1, PBI2, PBP1,
PBP2, PBP4, PCF11, PCH2, PCL1, PCL2, PCL5, PCL7, PCM1, PCT1, PDC1, PDC2, PDC5, PDE2, PDP3, PDR1, PDR3, PDR8, PDS1, PDS5, PEF1, PEP7, PES4, PET309, PHD1,
PHM8, PHO13, PHO2, PHO23, PHO4, PHO80, PHO81, PHO85, PHR1, PIF1, PIH1, PIK1, PIN3, PIN4, PIP2, PKC1, PKH2, PMI40, PML1, PMS1, PMU1, PNC1, PNG1, PNO1, POF1,
POG1, POL12, POL30, POL31, POL32, POL4, POP3, POP6, POP8, PPG1, PPH21, PPH3, PPN1, PPR1, PPT1, PPZ1, PRE1, PRE10, PRE2, PRE3, PRE4, PRE5, PRE6, PRE7, PRE8,
PRE9, PRI2, PRK1, PRM15, PRO2, PRP19, PRP24, PRP40, PRP45, PRP5, PRP8, PRR2, PSE1, PSF2, PSH1, PSK1, PSK2, PSO2, PSY2, PSY3, PSY4, PTC1, PTC2, PTC3, PTI1,
PTK1, PTK2, PTP2, PTP3, PUB1, PUF6, PUP1, PUP2, PUP3, PUS1, PUS2, PUS4, PUS7, PUS9, PUT3, PWP1, PYP1, PZF1, QNS1, QRI1, RAD1, RAD10, RAD14, RAD17, RAD18,
RAD2, RAD24, RAD26, RAD27, RAD28, RAD3, RAD30, RAD33, RAD34, RAD4, RAD5, RAD50, RAD52, RAD53, RAD54, RAD55, RAD57, RAD59, RAD6, RAD9, RAI1, RAP1, RAS1, RAS2, RAT1,
RBK1, RBP95, RBS1, RCK1, RCM1, RCO1, RDH54, RDR1, RDS1, RDS2, REA1, REC102, REF2, REV1, REX3, REX4, RFA1, RFC1, RFC2, RFC3, RFC4, RFC5, RFM1, RFX1, RGI1,
RGM1, RGS2, RGT1, RHO5, RIB1, RIB4, RIC1, RIE1, RIF1, RIM101, RIM15, RIM20, RIO1, RIO2, RIX1, RIX7, RKI1, RKM1, RKM3, RKM4, RKR1, RLF2, RLI1, RLM1, RMD5,
RME1, RMI1, RMP1, RMR1, RMT2, RNA1, RNA14, RNH1, RNH201, RNH202, RNH203, RNH70, RNP1, RNR1, RNR2, RNR4, RNT1, ROG1, ROM2, ROX3, ROY1, RPA34, RPB2, RPB4, RPB7,
RPC10, RPC17, RPC34, RPH1, RPI1, RPL15B, RPL23B, RPL28, RPL40A, RPL40B, RPM2, RPN1, RPN11, RPN14, RPN2, RPN4, RPN7, RPN9, RPO21, RPP1, RPS3, RPS31, RPT2, RPT4, RPT6,
RQT4, RRD1, RRD2, RRG9, RRN3, RRP1, RRP12, RRP15, RRP6, RRP7, RSC3, RSC8, RSC9, RSE1, RSF1, RSF2, RSP5, RTC3, RTC4, RTF1, RTG1, RTG3, RTK1, RTN2, RTR1,
RTR2, RTS1, RTS2, RTS3, RTT101, RTT102, RTT105, RTT106, RTT107, RTT109, RUB1, RUP1, RVB1, RVB2, RXT2, RXT3, SAD1, SAE2, SAK1, SAM4, SAN1, SAP1, SAS10, SAS2, SAS3,
SAT4, SAW1, SBA1, SCC2, SCD5, SCH9, SCL1, SCM3, SDA1, SDD2, SDD4, SDO1, SDP1, SDS22, SDS23, SDS3, SEF1, SEN1, SER2, SET2, SET5, SFG1, SFH1, SFH5, SFL1,
SFP1, SGD1, SGF11, SGF73, SGO1, SGS1, SGV1, SHB17, SHG1, SHP1, SHQ1, SIC1, SIF2, SIP2, SIP4, SIS1, SIS2, SIT4, SKM1, SKN7, SKO1, SKP1, SKS1, SKY1, SLA1,
SLD2, SLD3, SLD7, SLT2, SLX1, SLX4, SLX5, SLX8, SLX9, SMC1, SMC3, SMC4, SMC5, SMC6, SMD1, SMK1, SML1, SMM1, SMP1, SMT3, SNF1, SNF11, SNF12, SNF2, SNF4,
SNF5, SNF6, SNT1, SNT2, SNU114, SOD1, SOH1, SOK1, SOK2, SOL1, SOL3, SOL4, SPB1, SPC110, SPE2, SPE3, SPN1, SPO1, SPO12, SPO13, SPO14, SPO20, SPO22, SPP1, SPP381,
SPP382, SPP41, SPS1, SPT10, SPT15, SPT2, SPT21, SPT23, SPT3, SPT5, SPT6, SPT8, SQS1, SRD1, SRL2, SRM1, SRN2, SRP1, SRP21, SRS2, SRX1, SSA1, SSA2, SSA3, SSA4,
SSD1, SSE1, SSE2, SSL2, SSN3, SSN8, SSP2, SSU72, STB1, STB3, STB4, STB5, STD1, STE12, STE20, STE5, STH1, STO1, STP1, STP2, STP3, STP4, STR2, STR3, STS1,
SUA7, SUB1, SUB2, SUM1, SUT1, SUT2, SVF1, SWC3, SWC4, SWC5, SWC7, SWE1, SWI1, SWI3, SWI5, SWI6, SWM1, SWP82, SWR1, SWT1, SWT21, SXM1, SYC1, SYF1, SYF2,
SYO1, TAD1, TAD2, TAD3, TAF1, TAF13, TAF14, TAF6, TAF7, TAF8, TAH1, TAH11, TAL1, TAN1, TBF1, TBS1, TDA1, TDA10, TDA9, TDH2, TDH3, TDP1, TEA1, TEC1, TEF4,
TEL1, TFB1, TFB5, TFB6, TFC4, TGS1, THG1, THI2, THI3, THO1, THO2, THP1, THP3, THR4, TIF6, TIP41, TIS11, TKL1, TKL2, TMA10, TMA16, TMA17, TMA7, TMC1, TOD6,
TOF1, TOG1, TOM1, TOP1, TOP2, TOP3, TOR1, TOR2, TOS4, TPA1, TPD3, TPK1, TPK2, TPK3, TPP1, TPT1, TRA1, TRI1, TRM1, TRM10, TRM112, TRM13, TRM5, TRM8, TRM82,
TRM9, TRP4, TRP5, TRX1, TRZ1, TSR1, TSR2, TSR3, TUB1, TUB3, TUB4, TUP1, TYS1, UBA1, UBA2, UBC1, UBC11, UBC13, UBC9, UBP10, UBP12, UBP15, UBP6, UBS1, UBX4,
UBX5, UBX6, UFD1, UFD2, UFD4, UFO1, UGA3, ULP1, ULP2, ULS1, UME1, UMP1, UNG1, UPA2, UPC2, UPF3, URA4, URA5, URA6, URC2, URH1, URK1, URM1, URN1, USB1,
USV1, UTP21, UTP22, UTP25, UTP30, UTP9, UTR1, UTR4, VHR1, VHR2, VHS1, VID22, VID28, VID30, VMA22, VPS4, VPS71, VPS72, VPS74, VPS75, VTS1, WAR1, WHI2, WHI5, WTM1,
WTM2, WWM1, XBP1, XDJ1, XRN1, XRS2, YAE1, YAF9, YAK1, YAP1, YAP3, YAP5, YAP6, YAP7, YAR009C, YAR1, YBL005W-B, YBL028C, YBL029W, YBL100W-B, YBR012W-B, YBR085C-A, YBR090C, YBR197C, YBR242W,
YCH1, YCK1, YCK2, YCK3, YCL002C, YCL019W, YCR090C, YDL085C-A, YDL124W, YDL129W, YDL144C, YDR034C-D, YDR098C-B, YDR210C-D, YDR210W-B, YDR261C-D, YDR261W-B, YDR316W-B, YDR365W-B, YDR514C, YEL025C, YEN1, YER034W, YER079W, YER134C,
YER138C, YER152C, YER160C, YFL002W-A, YFL066C, YGK1, YGK3, YGL185C, YGR017W, YGR027W-B, YGR038C-B, YGR109W-B, YGR111W, YGR122W, YGR126W, YGR161C-D, YGR161W-B, YGR201C, YHB1, YHL009W-B, YHR112C, YHR214C-B, YHS7, YIG1, YIH1,
YIL082W-A, YIL092W, YJL113W, YJR027W, YJR029W, YJR056C, YJR096W, YJU2, YKL069W, YKL091C, YKL222C, YKR018C, YKR041W, YKR075C, YLL054C, YLR035C-A, YLR108C, YLR126C, YLR157C-B, YLR179C, YLR227W-B, YLR278C, YLR287C, YLR297W, YLR363W-A,
YLR410W-B, YML039W, YML045W, YML053C, YML082W, YML108W, YMR027W, YMR045C, YMR050C, YMR099C, YMR114C, YMR315W, YNG2, YNL046W, YNL054W-B, YNL108C, YNL134C, YNL162W-A, YNL284C-B, YOL057W, YOL103W-B, YOL159C-A, YOR062C, YOR131C, YOR142W-B,
YOR192C-B, YOR283W, YOR289W, YOR338W, YOR342C, YOR343W-B, YOX1, YPD1, YPI1, YPK2, YPK3, YPL068C, YPL071C, YPL113C, YPL150W, YPL245W, YPL247C, YPL257W-B, YPP1, YPR1, YPR127W, YPR137C-B, YPR158C-D, YPR158W-B, YPR172W,
YRA2, YRB1, YRB2, YRB30, YRF1-1, YRF1-2, YRF1-3, YRF1-4, YRF1-5, YRF1-6, YRM1, YRR1, YSA1, YTA6, YTA7, YTH1, YTM1, YVH1, ZAP1, ZDS2, ZNF1, ZPR1, ZTA1

Gene set: nucleus (GO:0005634)
